cellular response to lipopolysaccharide (GO:0071222)
Rattus norvegicus, miEAA, GO Annotations indirect mature

microRNAs (39):
rno-let-7b-5p, rno-miR-378a-5p, rno-miR-92a-3p, rno-miR-129-5p, rno-miR-664-3p, rno-miR-190a-5p, rno-miR-203a-3p, rno-miR-351-3p, rno-let-7c-5p, rno-miR-132-3p, rno-miR-206-3p, rno-miR-27a-3p, rno-miR-382-5p, rno-miR-138-5p, rno-miR-185-5p, rno-let-7d-3p, rno-miR-290, rno-miR-223-3p, rno-miR-24-3p, rno-miR-181c-5p, rno-miR-338-3p, rno-miR-214-3p, rno-miR-21-5p, rno-miR-27b-3p, rno-miR-499-5p,
rno-miR-9a-5p, rno-miR-221-5p, rno-let-7a-5p, rno-miR-29a-3p, rno-miR-125a-5p, rno-miR-133a-5p, rno-miR-133a-3p, rno-miR-320-3p, rno-let-7i-5p, rno-miR-141-3p, rno-miR-199a-5p, rno-miR-433-3p, rno-miR-350, rno-miR-146a-5p
